Gene-disease associations from all sources, text mining included, DisGeNET
Organism: Homo sapiens

Acute hepatic steatosis: CYP7A1, MCCC1
Acute hyperammonemia: ATP5F1D, SLC25A13, MCCC1, MCCC2, NAGS
Acute hypercapnic respiratory failure: COPD, CXCL8, GDF15
Acute hypoxemic respiratory failure: ABO, CAT
Acute infantile spinal muscular atrophy: ACTA1, SMN1, SMN2
Acute inflammatory disease: CRP, IL3
Acute intestinal obstruction: HDC, NOD2
Acute intravascular hemolysis: G6PD
Acute ischemic colitis: MMP2, MMP9
Acute left-sided heart failure: POMC
Acute leukemia in remission: SCT
Acute lyme disease: MMP9, CD14, HLA-DRB1, RBM45
Acute lymphoblastic leukemia, L1 type: PBX1
Acute lymphoblastic leukemia, in relapse: RUNX1, ETV6
Acute massive pulmonary embolism: TNNI3
Acute mastitis: SCD
Acute mastoiditis: COL2A1
Acute maxillary sinusitis: NT5E
Acute motor sensory axonal neuropathy: MAP2K7, TNF, NOD2
Acute mucositis: TGFB1
Acute myeloblastic leukemia with t(8;21): RUNX1, RUNX1T1, CBFA2T3, RARA
Acute myeloid leukemia in remission: MTOR, IDH1, NPM1
Acute myeloid leukemia with CEBPA somatic mutations: CEBPA
Acute myeloid leukemia with multilineage dysplasia: TET2, RUNX1, MLF1, MPO, PROM1
Acute myeloid leukemia with mutated CEBPA: FLT3, NPM1
Acute myeloid leukemia with recurrent genetic abnormality: RUNX1, CEBPA, MECOM, FLT3, GATA2
Acute myeloid leukemia with t(8;16)(p11;p13) translocation: CREBBP, KAT6A
Acute myeloid leukemia, inv(16)(p13q22): MYH11, CBFB, RUNX1, RUNX3
Acute myeloid leukemia, t(8;21) (q22;q22): RUNX1T1
Acute myelomonocytic leukemia with abnormal eosinophils: CBFB, FANCB, MYH11
Acute necrotizing encephalopathy of childhood: CPT2, RANBP2, IL6R
Acute nephropathy: AGT, APOE
Acute non-ST segment elevation myocardial infarction (disorder): P2RY12
Acute obstructive cholangitis: SOCS1, MIR221, MIR222
Acute on chronic hypercapnic respiratory failure: COPD
Acute osteomyelitis: ABO, REG1A
Acute pelvic inflammatory disease: CRP
Acute pericarditis: TNFRSF1A, SMUG1
Acute post-traumatic headache: CALCA, PTH, S100A12
Acute posterior multifocal placoid pigment epitheliopathy: PLXNA2
